microRNA set: RP11-488C13.7
Species: Homo sapiens
Database: miEAA, NPInter mature

microRNAs (8):
- hsa-miR-221-3p
- hsa-miR-30b-3p
- hsa-miR-30d-3p
- hsa-miR-30e-3p
- hsa-miR-3184-3p
- hsa-miR-423-5p
- hsa-miR-494-3p
- hsa-miR-665
